# Immune System Diseases

Organism: Homo sapiens
Source: DisGeNET, all sources
Class: Disease or Syndrome

Score 0.3 or more (7):
ARG1, CNR2, POMC, SKIC2, SKIC3, TRPM7, EIF2AK4

Score 0.1 to 0.3 (52):
- CD40 (CD40 molecule)
- IL2RA (interleukin 2 receptor subunit alpha)
- PTPN22 (protein tyrosine phosphatase non-receptor type 22)
- CCR3 (C-C motif chemokine receptor 3)
- CCR6 (C-C motif chemokine receptor 6)
- TNIP1 (TNFAIP3 interacting protein 1)
- ICOS (inducible T cell costimulator)
- CD247 (CD247 molecule)
- DDX6 (DEAD-box helicase 6)
- ETS1 (ETS proto-oncogene 1, transcription factor)
- IFI16 (interferon gamma inducible protein 16)
- IL2RB (interleukin 2 receptor subunit beta)
- KIF5A (kinesin family member 5A)
- AFF3 (ALF transcription elongation factor 3)
- LPP (LIM domain containing preferred translocation partner in lipoma)
- PLEK (pleckstrin)
- PTPN2 (protein tyrosine phosphatase non-receptor type 2)
- REL (REL proto-oncogene, NF-kB subunit)
- ATXN2 (ataxin 2)
- STAT4 (signal transducer and activator of transcription 4)
- TNF (tumor necrosis factor)
- TRAF1 (TNF receptor associated factor 1)
- UBE2L3 (ubiquitin conjugating enzyme E2 L3)
- ATG5 (autophagy related 5)
- ELMO1 (engulfment and cell motility 1)
- SH2B3 (SH2B adaptor protein 3)
- FAM107A (family with sequence similarity 107 member A)
- ICOSLG (inducible T cell costimulator ligand)
- PHF19 (PHD finger protein 19)
- FOXP3 (forkhead box P3)
- UBASH3A (ubiquitin associated and SH3 domain containing A)
- ZMIZ1 (zinc finger MIZ-type containing 1)
- ARHGAP31 (Rho GTPase activating protein 31)
- PLEKHA1 (pleckstrin homology domain containing A1)
- BACH2 (BACH transcriptional regulator 2)
- MMEL1 (membrane metalloendopeptidase like 1)
- ANKRD55 (ankyrin repeat domain 55)
- BLTP1 (bridge-like lipid transfer protein family member 1)
- MACIR (macrophage immunometabolism regulator)
- RMI2 (RecQ mediated genome instability 2)
- TAGAP (T cell activation RhoGTPase activating protein)
- YDJC (YdjC chitooligosaccharide deacetylase homolog)
- PUS10 (pseudouridine synthase 10)
- SPRED2 (sprouty related EVH1 domain containing 2)
- LINC02649 (long independently transcribed non-coding RNA 2649)
- LINC02656 (long independently transcribed non-coding RNA 2656)
- MROH3P (maestro heat like repeat family member 3, pseudogene)
- NONOP2 (non-POU domain containing, octamer-binding pseudogene 2)
- TTC34 (tetratricopeptide repeat domain 34)
- LINC01934 (long independently transcribed non-coding RNA 1934)
- IL12A-AS1 (IL12A antisense RNA 1)
- LINC02752 (long independently transcribed non-coding RNA 2752)

Score below 0.1, mostly text-mined (392):
IFNG, IL2, LEP, PIK3CD, PIK3CG, CD274, ADA, DPP4, HMGB1, IL10, PIK3CA, PIK3CB, STAT3, NLRP3, ALB, IL1B, SH2D1A, MBL2, PDCD1, VDR, CXCR4, ACP1, APCS, CD28, CD74,
IL1A, IL4, IL6, IL13, STAT5B, TNFSF13, HAVCR1, MIR146A, AGRP, FAS, BTK, MS4A1, ENTPD1, CD40LG, CISH, CCR5, CRP, CTLA4, CYBB, EPHB2, FHL3, GATA3, GH1, CXCR3, HTT,
CFH, HIF1A, HSPA1A, HSPA1B, IL5, IL17A, IRF5, MYD88, NFE2L2, PNP, P2RX7, MAPK1, PTGS2, RAB27A, CCL3L1, SOAT1, STIM1, SYK, TGFB1, THBS1, TLR4, TP53, TPMT, VIP, ARHGEF5,
NR1I2, TIMELESS, ARTN, ADIPOQ, FSTL1, PLA2R1, RTEL1, IL17D, KRT20, GSDMB, SHARPIN, ORAI1, TSLP, DNER, IL23R, IL27, MIR203A, MIR210, ABO, ACR, ACTB, ADH6, ADORA3, AHR, AIF1,
AKT1, ABCD1, ALOX5, AIRE, XIAP, APOE, ARR3, ARSD, ATM, BDNF, BMP1, BSG, C4A, C4B, CALR, CASP1, CASR, RUNX1, CD81, LRBA, CDK8, CDK9, CDSN, CTSC, CLC,
CCR4, CRK, CSF2, CST3, CTNNB1, CXADR, DECR1, DNMT3B, RCAN1, EGFR, EREG, ERN1, ESR1, ESR2, ETV5, ETV6, FCGR1A, FCGR3A, FGFR3, FLI1, FLII, FOS, FOSB, GEM, GHSR,
CBLIF, GJA1, NR3C1, GZMB, HLA-C, HLA-DRB1, HLA-DRB4, HMOX1, NR4A1, HOXC6, HPN, HES1, HSD11B2, HSPA2, HSPA5, HSPA8, HSPD1, IRF8, IL3, IL9, IL12A, IL12B, IL15, IL16, IL18,
IDO1, CXCL10, IRF1, IRF3, ISG20, ITGAL, ITGB2, ITK, ITPA, JAK3, JUN, JUNB, JUND, KIR3DL1, KLRB1, LGALS1, LMNA, CD180, MCL1, CD46, MDM2, MOG, MSN, MST1, MTHFD1,
MTTP, MYH10, NCF4, NOTCH1, OXTR, PDE4A, PECAM1, PER1, PF4, PHB1, PLCG1, PLCG2, PMP22, POLE, PON2, PPARG, PPP2CA, PRCP, PRKAR1A, PTEN, PTPN4, PTPRC, RAB6A, RENBP, RPL17,
S100A1, S100B, SATB1, CCL5, CCL7, CCL22, CX3CL1, SDC1, SMPD1, SNCA, SOD1, SPG7, SRF, SST, ST2, STAT1, ADAM17, TAP1, TAP2, TRBV20OR9-2, TFF3, TIMP2, TLR2, TNFAIP3, TRAF3,
TYK2, TYROBP, SCGB1A1, VPREB1, TRPV1, VTN, WAS, XBP1, XBP1P1, CNBP, SLC30A2, USP7, NR4A3, CDR3, TAM, GATD3, FZD4, GFI1B, SOCS1, DDX3Y, SOCS3, EIF1AY, IL32, MSC, KLF4,
SNRNP40, GAL3ST1, ABCG1, SPATA2, TNFSF15, NR1I3, HDAC6, TRIM13, KLRG1, IGSF6, LILRB2, SEMA4D, ANP32B, ARL6IP5, SLC35A1, RBCK1, TNFSF13B, CCL27, GPR83, SPACA9, KIF3A, DUSP10, SP140, TREX1, ATF5,
NLRP1, KLRK1, KDM6B, ACSBG1, CLEC16A, PSD3, CRB1, LPAR3, BAMBI, TNFAIP8, CNTNAP2, NOX1, FOXP1, IL37, IL36A, IL17C, IL19, TBX21, ERVW-1, POLR1H, NOX4, IL22, GAL, GP6, TLR7,
MEX3C, SPG21, KLF13, TLR9, PGPEP1, CASZ1, NUDT15, GIMAP4, GIMAP5, SLC39A4, SLAMF8, TTC7A, AICDA, IL21, LGR6, IGAN1, CRLF2, IFIH1, RAPH1, RHBDF2, NUP85, DHDDS, ZC3H12A, ADAM33, DOCK8,
NLRC5, HAVCR2, DCLK3, IL33, TIMD4, ORMDL3, FCRL3, MRGPRX3, MRGPRX4, OSCP1, RBM45, GPR151, CLEC12A, DENND1B, OXER1, IDO2, UNC13D, TIGIT, C9orf72, GPRC6A, MRGPRX1, CCDC88B, GADL1, LCE3B, LCE3C,
MIR155, MIR183, MIR198, MIR200A, MIR29B1, MIR29B2, VN1R17P, GPR166P, MIR151A, CXADRP1, CCR2, C4B_2, MICA, RPL17-C18orf32, KLRC4-KLRK1, GATD3B, CST12P

UMLS: C0021053
